Disease: infantile liver failure syndrome 1
Species: Caenorhabditis elegans
Database: Alliance of Genome Resources disease annotations
Description: An infantile liver failure syndrome that has material basis in homozygous mutation in the LARS gene (LARS1) on chromosome 5q32.
Identifier: DOID:0080717
Synonyms: acute infantile liver failure-multisystemic involvement syndrome; ILFS1; LARS1-RELATED CONDITION
Parent terms: is a autosomal recessive disease; is a infantile liver failure syndrome
Evidence codes: IEA electronic annotation

Associated genes (1):
- lars-1 (Leucine--tRNA ligase): implicated via orthology, IEA based on LARS1 (Hsa), lars1b (Dre)
